Organism: Bos taurus
Source: Gene Ontology annotations
Aspect: biological process
Evidence codes: IEA electronic annotation

Genes annotated directly (1):
- KCNQ1 (potassium voltage-gated channel subfamily Q member 1): involved in, IEA

GO term: corticosterone secretion
The regulated release of corticosterone into the circulatory system. Corticosterone is a 21-carbon steroid hormone of the corticosteroid type produced in the cortex of the adrenal glands.
Identifier: GO:0035934
Parent terms: is a organic hydroxy compound transport; is a glucocorticoid secretion
